# resistance to chemicals: decreased (cisplatin)

Organism: Candida albicans SC5314
Source: Candida Genome Database phenotype annotations

Genes whose perturbation gives this phenotype (11):
- DPB4 (DNA polymerase epsilon noncatalytic subunit): null, homozygous diploid, classical genetics PMID:39207097
- HFL1 (DNA polymerase epsilon noncatalytic subunit): null, homozygous diploid, classical genetics PMID:39207097; reduction of function, heterozygous diploid, classical genetics, N-terminal deletion mutant phenocopies null mutant PMID:39207097
- POL32 (DNA polymerase delta subunit): null, homozygous diploid, classical genetics PMID:36601868; reduction of function, homozygous diploid, classical genetics PMID:36601868
- PPH3 (phosphoprotein phosphatase PP4 catalytic subunit): null, homozygous diploid, classical genetics PMID:21890819
- PSY2 (Psy2p): null, homozygous diploid, classical genetics PMID:21890819; null, homozygous diploid, classical genetics PMID:28967545
- PSY4: null, homozygous diploid, classical genetics PMID:28967545
- RAD1 (ssDNA endodeoxyribonuclease): null, homozygous diploid, classical genetics PMID:37080389
- RAD2 (ssDNA endodeoxyribonuclease): null, homozygous diploid, classical genetics PMID:37080389
- RAD32 (DNA-directed DNA polymerase eta): null, homozygous diploid, classical genetics PMID:29907984
- REV1: null, homozygous diploid, classical genetics PMID:40671667
- TIP41 (Tip41p): null, homozygous diploid, classical genetics PMID:37740510; null, homozygous diploid, classical genetics PMID:26851402

Parent terms: is a resistance to chemicals: decreased
